Disease: Cleft lip, isolated
Species: Homo sapiens
Database: DisGeNET, all sources
UMLS: C1837217
Class: Congenital Abnormality

Score below 0.1, mostly text-mined (20):
IRF6 NAT1 NAT2 ADH1C CALML3 DNTT EPHX1 FGF12 FOXE1 GSTP1 GSTT1 NUCLEOLIN PTCH1 RPE65 SUMO1 UVRAG CSRP3 TP63 CKAP4 COTL1
